# posterior lateral line neuromast hair cell development

Organism: Danio rerio
Source: FishEnrichr library Phenotype GeneRIF Predicted zscore
Set type: genes predicted for the term from their co-expression with genes already linked to it

Genes (72):
- akt2 (AKT serine/threonine kinase 2)
- ccdc80 (coiled-coil domain containing 80)
- cdc14aa (cell division cycle 14Aa)
- cdc6 (cell division cycle 6 homolog (S. cerevisiae))
- col12a1b (collagen, type XII, alpha 1b)
- crb1 (crumbs cell polarity complex component 1)
- csnk1da (casein kinase 1, delta a)
- ctnna1 (catenin alpha 1)
- ctnnb2 (catenin, beta 2)
- ctsk (cathepsin K)
- dlx4b (distal-less homeobox 4b)
- dock1 (dedicator of cytokinesis 1)
- dusp6 (dual specificity phosphatase 6)
- elovl4b (ELOVL fatty acid elongase 4b)
- eomesa (eomesodermin homolog a)
- epb41l5 (erythrocyte membrane protein band 4.1 like 5)
- erbb2 (erb-b2 receptor tyrosine kinase 2)
- flii (FLII actin remodeling protein)
- fn1a (fibronectin 1a)
- foxo4 (forkhead box O4)
- fzd2 (frizzled class receptor 2)
- gatd3l (glutamine amidotransferase class 1 domain containing 3, like)
- gna12a (G protein subunit alpha 12a)
- guca1ab.1 (guanylate cyclase activator 1Ab.1)
- hs3st3l (heparan sulfate (glucosamine) 3-O-sulfotransferase 3-like)
- igf2b (insulin like growth factor 2b)
- il6st (interleukin 6 cytokine family signal transduce)
- inaa (internexin neuronal intermediate filament protein, alpha a)
- itgav (integrin subunit alpha V)
- jam3b (junctional adhesion molecule 3b)
- kitlga (kit ligand a)
- lbx2 (ladybird homeobox 2)
- ltbp3 (latent transforming growth factor beta binding protein 3)
- mdka (midkine a)
- mmp14b (matrix metallopeptidase 14b (membrane-inserted))
- myh10 (myosin, heavy chain 10, non-muscle)
- myo1b (myosin IB)
- myo1cb (myosin Ic, paralog b)
- ndrg1b (N-myc downstream regulated 1b)
- net1 (neuroepithelial cell transforming 1)
- nme2a (NME/NM23 nucleoside diphosphate kinase 2a)
- nrl (neural retina leucine zipper)
- opn1lw1 (opsin 1 (cone pigments), long-wave-sensitive, 1)
- opn1lw2 (opsin 1 (cone pigments), long-wave-sensitive, 2)
- opn1sw2 (opsin 1 (cone pigments), short-wave-sensitive 2)
- opn4.1 (opsin 4.1)
- pals1a (protein associated with LIN7 1, MAGUK p55 family member a)
- pard6gb (par-6 family cell polarity regulator gamma b)
- pax6b (paired box 6b)
- pdgfrb (platelet-derived growth factor receptor, beta polypeptide)
- piezo1 (piezo type mechanosensitive ion channel component 1 (Er blood group))
- pkd2 (polycystic kidney disease 2)
- plxnb2a.1 (plexin b2a, tandem duplicate 1)
- prdm5 (PR domain containing 5)
- rbp3 (retinol binding protein 3)
- rho (rhodopsin)
- rhol (rhodopsin, like)
- runx1 (RUNX family transcription factor 1)
- sema6d (semaphorin 6D)
- serpine1 (serpin peptidase inhibitor, clade E (nexin, plasminogen activator inhibitor type 1), member 1)
- six3b (SIX homeobox 3b)
- six7 (SIX homeobox 7)
- smad2 (SMAD family member 2)
- smarcc1a (SWI/SNF related BAF chromatin remodeling complex subunit C1a)
- tbx2b (T-box transcription factor 2b)
- tfap2c (transcription factor AP-2 gamma (activating enhancer binding protein 2 gamma))
- tjp2b (tight junction protein 2b (zona occludens 2))
- trpv4 (transient receptor potential cation channel, subfamily V, member 4)
- unc119a1 (unc-119 lipid binding chaperone a1)
- vsx1 (visual system homeobox 1 homolog, chx10-like)
- wls (Wnt ligand secretion mediator)
- yap1 (Yes1 associated transcriptional regulator)
